Organism: Homo sapiens
Source: ChEA3, Enrichr query co-occurrence library
Content: the 300 genes that most often appear with the factor in gene lists submitted for enrichment analysis

Co-occurring genes (292):
SLC6A2 SIX3 CACNA1A LHX2 AURKB PAX6 OTX2 LHFPL3 PITX2 SIX1 EN2 PAX9 LHX8 TINAGL1 FEZF2 LGALSL BARHL2 TBX15 POU4F2 PAX3 SIM1 OTP FOXC2 FOXD3 INSM1
BHLHE40 HOXD10 LHX5 TBR1 PTP4A3 TBX2 TFAP2C NPPC ZIC1 NR2E1 ONECUT2 ADCYAP1 FOXB1 GBX2 DMRTA2 PRKRA FOXG1 EN1 LMX1B PAX2 DLX5 POU3F2 EBF2 OLIG2 PAX7
ZIC2 TFAP2B GATA3 LHX1 OSER1 GSC SOX1 FOS HAND1 DLX1 ALX4 UNCX WT1 NXPH1 HOXC4 HMX1 PHOX2B EGR2 NRN1 COL2A1 HOXD9 FOXA2 FZD9 NR2F2 IRX4
MOCOS FOXA1 DLK1 POU4F1 NR5A1 ASCL1 PITX1 NEUROD1 CRABP1 IRX2 HOXD11 NEUROG2 IRX3 SOX11 LPAR1 DBX1 FOXC1 SOX2 TBX5 IRX1 LMX1A LHX9 EVX1 SOX14 EOMES
PAX1 MSX1 GSX1 SIM2 PPP1R1B BARX1 ZIC5 HAND2 GATA4 NPTX2 GDNF PLPPR3 CDK5R2 DLX6 ZIC4 CYP1B1 SALL3 CBLN1 TLX3 ISL1 EBF3 TBX4 TWIST1 ESRRG MNX1
VSX2 TFAP2A FGFR1 ONECUT1 PROX1 PTF1A MRTFA PXDN HOXC8 SATB2 HMX2 EBF1 FOXL2 TCF21 CYP26A1 VAX1 MSX2 PRRX1 HOXD8 FOXQ1 PRDM14 EFEMP1 C1QTNF1 LOXL2 GFI1
POU3F3 LHX3 IRX5 TLX1 EMX2 EYA2 NR2F1 PRDM6 HOXD13 VSIG2 CDX2 POU4F3 GAD2 HOXD1 OSR2 SIX2 SFRP2 RFX4 NHLH2 ALDH1A2 SHISA2 FOXE1 FLT1 PCDH8 HLX
TAL1 OTX1 ATF3 MECOM PDGFRA CXCL12 ACTA1 OLIG3 TBX1 FRZB PRPH HOXC13 LHX6 HECA HIC1 SOX9 TBXT SOX17 MEIS2 HOOK1 PRDM13 PTPRN2 FEZF1 ASIC2 DLEC1
FOXD1 GATA6 CHD6 BHLHE23 ELAVL2 BMP4 SPAG6 CXCR4 PAX5 S100G FLI1 FOXF2 HOXC10 LRIG1 HOXD12 TBX3 PDHX CPAMD8 DLGAP2 TRPM2 HOXB5 PRKCH SP8 PCSK2 HMX3
WNT5A NR4A2 PRDM16 SALL1 EPHB1 MMP25 DPYSL2 SOX3 PRDM1 EGR1 NR5A2 BDNF EPHA10 DLX2 DPP6 TAC1 JPH3 SLC32A1 ALX3 SHH EMX1 HHAT HOOK2 DMRT1 CDH19
HES5 CXCL10 BCL11B RUNX1 GFRA1 CHST8 NEUROG1 SOAT2 RORB NEFL CELSR1 ESRP1 NTF3 ZBTB16 TBX20 CACNA2D3 SLC18A3 SMOC2 SOX8 FOXF1 SP5 EVX2 MAFB RELN HOXA10
HOXB6 LRAT DPYSL5 CYP26B1 MEIS1 HOXB2 BARHL1 EFNA2 BMP2 LHX4 CDKN2A ALX1 RYR2 GDF15 INHBB CDKN2B RORA

Transcription factor: SIX6 (SIX homeobox 6)
